Organism: Rattus norvegicus
Source: Rat Genome Database disease ontology annotations
Evidence codes: ISO sequence orthology

Genes annotated directly (1):
- Gpx4 (glutathione peroxidase 4): ISO from CTD; ISO from OMIM; ISO from ClinVar PMID:17576681

Disease: spondylometaphyseal dysplasia Sedaghatian type
A spondylometaphyseal dysplasia characterized by neonatal lethality, severe metaphyseal chondrodysplasia with mild limb shortening, platyspondyly, delayed epiphyseal ossification, irregular iliac crests, pulmonary hemorrhage, severe hypotonia and cardiorespiratory problems that has material basis in homozygous or compound heterozygous mutation in the GPX4 gene on chromosome 19p13.3.
Identifier: DOID:0112298
Synonyms: Lethal Metaphyseal Dysplasia; Metaphyseal Chondrodysplasia, Congenital Lethal; Sedaghatian Chondrodysplasia; SMDS
Parent terms: is a autosomal recessive disease; is a spondylometaphyseal dysplasia
